# resistance to chemicals: increased (5-fluorocytidine)

Organism: Saccharomyces cerevisiae S288C
Source: Saccharomyces Genome Database phenotype annotations

Genes whose perturbation gives this phenotype (1):
- CDD1 (cytidine deaminase): null, classical genetics PMID:10501935

Parent terms: is a resistance to chemicals: increased
